Bladder_Buytaert08_832genes
Homo sapiens, GeneSigDB

Supplementary Table 1. PDT-induced up-regulated genes  Significantly (p<0.05) up-regulated genes in PDT-treated versus control T24 cells are presented according to biological process and ranked by fold change (FC) expressed as log2ratio. Only genes with a log2ratio > 1 were included in the analysis.

Tissue: Bladder
Study organism: Human
Platform: affy_U133Plus2
Source paper: PMID 17952126, SuppTable11

Genes (822):
IGFBP1, ZSCAN5A, RAB11FIP1, BHLHE40, NFKBIA, ADAMTS5, PLEKHB2, ATP6V0A2, KIF3C, RCAN1, DNAJB2, HSPH1, SLCO4A1, SERPINH1, ZNF165, RRAGC, FGFR1, WRN, CSNK2A1, RND3, PSG4, GOLGA5, IRF9, RCAN3, NIPBL,
SNX6, TLR2, IER3, EP300, TRIM13, NUP50, ZC2HC1A, FTLP3, WBP4, CBFA2T2, STX3, AADAC, CDKL3, STAM, PDE4DIP, PLXNA3, RSL1D1, BSDC1, LYPD3, LMBR1L, RCBTB1, SORBS1, DSE, ABL2, RIOK3,
PSG9, SPSB3, LYST, PNISR, PER1, RSRC2, PTX3, ZNF395, AARS1, SNIP1, HSP90AB1, SLC38A7, PPL, LRRC8E, ARHGAP45, TFPI, CDK17, RGL1, NCF2, FEM1B, PSG6, DST, ZBTB40, RPS6KC1, CSNK1G1,
TSC22D1, PPP1R15A, CUL7, TRIB1, CUX1, PLEKHF1, RALGAPB, BTN3A3, CLK4, GSE1, TVP23B, ELL, PRRC2B, PLAGL2, HSPA13, NAMPTP1, MLF1, PALM2AKAP2, SLC6A6, PTHLH, MAP4K5, ABHD3, UBL3, AKR1C2, KIN,
AL590708.1, RYBP, KLF9, TJP1, PJA2, CCDC28A, RNF19B, RETREG2, GADD45A, PLA2G15, PER3, RABEP1, SETD2, STK17B, DYRK3, PELO, TBC1D17, CIRSR, WDFY3, WAPL, SIK1, PSG7, HS1BP3, RNF103, IP6K2,
EIF1, CDK19, GPR137B, BRD1, ANKRD10, TFPI2, TCF7L2, MARK3, ATF7IP, EIF3A, NFAT5, ABCA1, JMJD6, HIVEP1, ARIH1, IRS2, RHOF, GPRC5B, FZD7, GCLC, ARMCX3, ZNF557, ARHGEF2, MT1X, SLC25A38,
ZFX, PPP2R2A, SNAP23, ARFGAP3, RESF1, NOTCH1, STC2, RGPD8, KCNK1, ACVR1B, KLF3, NCOA6, SIRT7, ACVR2A, EIF5A2, RAB22A, CHKA, RHOB, PPIF, NCOA3, NAB2, VEGFA, UBE2B, PIM1, BAHD1,
HSPA4, UBE2D1, SOS1, CITED2, MBP, MAP3K2, MMP13, VCPKMT, AMPD3, DLGAP4, RLF, APPBP2, LIN37, DDAH2, CAMTA2, FBXO38, EFNA4, KPNA5, KLF4, SFPQ, HMOX1, RAB5A, TTBK2, NPC1, GPR107,
JUND, STK3, RALGDS, WASHC2C, ZNF322P1, TAF9, UBXN7, SOS2, PKD1, RNMT, TLE1, IL18, OSBPL2, GNPDA1, NXF1, FGD6, TANK, BTN2A1, CCNJ, CDKN1C, AGO3, PUM1, FAM53C, HUS1, HBP1,
GCC1, BAZ2A, FGF2, ZNF473, NUP58, NDRG1, CCDC68, PLA2G4A, SYF2, RRAD, SLC1A4, FEM1C, VAT1, DDIT4, CCNA1, SPTLC2, IP6K1, RELN, ZNF254, UPF3B, ARL8B, THBD, MAPK7, NFE2L2, PTBP3,
KDM3A, LRIF1, TMED5, AP5Z1, HSPA4L, IRF7, TCF7L1, KLF5, MED17, PNRC1, HMBOX1, SMC5, ZNF24, IL11, DCP1A, TOB1, ZFP36, RIPK2, HPGD, LGALS3, PSPH, SNX16, BRAP, MID2, ZNF202,
TRIM36, CYTH2, BRD4, ORC6, GABARAPL1, CDKN2AIP, RIPOR1, AC010724.1, CCNL1, PRKD2, FA2H, SIK3, PTGS2, ARID4B, TSPYL2, BTN2A2, MAP1S, CTNS, GOLGB1, N4BP2L2, MBNL2, IL6R, DHRS3, HAUS6, ARPP19,
AD000671.1, UBR2, RRAGD, P4HA2, THUMPD2, MYO9A, SYNC, STAG2, MKLN1, PHF1, SEC24A, DNAJA1, CPT1A, ELK4, FXR1, SP2, FICD, DENND4C, ZNF83, MAP4K3, ARMCX2, RGS17, ZCCHC14, STX5, SLC31A2,
NR2C2, TGDS, CEBPD, RBM39, IRF1, NCOA1, HERC4, FAM169A, TTC17, RHBDF1, FAM13A, GNAI1, SPRY2, CUL3, OPTN, GRB10, MUM1, MMP1, GMEB1, EIF2AK3, MED13L, ULK1, CLU, ARHGEF7, R3HCC1L,
ATP6V1C1, KDM5B, AKAP8L, ARHGAP12, KDM6A, CEBPG, RMND5A, VPS4B, UBE2H, SOCS1, RRAS2, LARP6, CELF1, NRBF2, 5S_RRNA, XBP1, SLC30A1, DMTF1, TRIM16L, ZNF140, CCNT2, PFKFB3, GSK3B, MRPL18, GMEB2,
KDM6B, TCF20, RASSF1, ASS1, MEF2D, CNIH3, FNTA, KLF6, ZNF426, UPP1, POR, MFHAS1, LRIG2, ATG14, ARHGEF3, EGLN2, PTP4A1, CXCL3, DNAJB1, AL603926.1, CHIC2, PLPP1, HSP90AA1, OSBP, FOXJ3,
COPS2, RWDD2A, SOD2, HEY1, CXCL8, MKRN1, TSC22D2, PTBP2, CHORDC1, FKBP4, ITGA2, PGF, HRH1, COQ10B, PMP22, SLC2A3, CCSER2, RTN2, MAU2, SREK1, CCN3, CBLL1, ZC3H12A, GPATCH3, PCNX1,
TRIM23, SLC33A1, NR1D1, PALLD, ACVR1, HSF2, BMP2, N4BP1, WDR48, PDE10A, PHF3, GOLPH3L, DNAJB9, MSX1, SPAG9, CSF2, F2RL1, RP11-231C14.4, GMFB, TIPARP, SWAP70, SERPINB2, RAD54B, TXNL4B, EEIG1,
SERP1, STX1A, AREG, C3orf52, LSS, GABPA, SMURF1, MMP10, OGA, TRAF6, RAB7A, DNAJB6, TXNRD1, TJAP1, NFIL3, SRSF11, KLF10, PKD1P1, KHNYN, ZC3HAV1, RNF6, RNF38, RGS2, TSC1, ZNF274,
SENP6, YRDC, SIRT1, TFDP2, AKAP17A, ADAM17, PLIN2, PSG1, ELF1, PPP2R5B, GPBP1L1, MAP3K14, TTC33, WDR47, IL6, FRS2, PLEKHO2, SETD5, SGPL1, CDK8, ATP2B1, BRD2, RSF1, PGM3, ARID3B,
ATF4, PPARG, SQSTM1, DAAM1, GTF2IRD1, MAP1LC3B, IL24, MAP3K9, FTH1, SNN, PLCD1, ZNF16, IKZF5, ZMIZ1, USP36, SFSWAP, GDF15, ARPIN-AP3S2, SPSB1, WIPF2, KDM4B, HINFP, PRRC1, MARCHF7, WIPI1,
AC133561.1, AXIN1, CBLB, SLF2, USPL1, RASAL2, ANXA10, CSTF3, UGCG, NFYA, KDM4A, DUSP1, NSMAF, SLC7A11, RPS6KA5, PRDM10, AHR, DDIT3, RAB6A, RB1CC1, MTF1, UGDH, GJC1, ILRUN, PAX8,
BPGM, POU2F1, ZMYM5, PSEN1, DCTN4, ZKSCAN5, YPEL5, FBXL12, LUC7L, DYNC1LI1, AHI1, SLC4A7, ZSCAN31, OASL, MORC3, OSER1, SLC3A2, HIVEP2, PRDM4, EIF5, EIF4EBP3, ATXN3, CLDN14, UPF2, FOS,
IFI16, HSPA6, SRC, DNMT3B, ITCH, ETS2, WAC, TANC2, ATP2B4, JMJD1C, CGRRF1, NDEL1, BRWD1, GPRC5A, SLC25A36, PKNOX1, TUBB2A, UAP1L1, CTH, SAT1, PER2, ZNF394, KITLG, RNF44, IBTK,
CREBBP, MAFG, SEC24D, NUMB, SERINC1, SHTN1, BTG1, MTMR3, SBNO1, TOB2, RAB40B, EREG, SMOX, ING1, PAFAH1B1, TRIM33, DNAJB4, ZNF277, IL13RA2, DUSP5, IGF1R, FNBP4, TOPORS, CLK1, TRIM25,
CPAP, SEC24B, CHTOP, ARFGEF2, SENP5, BAZ2B, GK, DUSP10, ST3GAL6, NR1D2, HSPE1, PTGS1, TMEM39A, UBAP1, PRKCD, SCG5, ZNF442, MARCHF6, KLF11, OSGIN1, HOXD1, MXI1, HSPBAP1, CNNM4, ZNF354A,
INHBA, AKAP9, ADNP2, SLK, CDYL, AHNAK2, INPP5E, GPATCH8, ACBD3, IST1, GCLM, RELB, CSGALNACT2, TMF1, TXNIP, GEM, WSB1, AZI2, KIZ, NAV2, MXD4, PLK3, SLC12A7, RSAD2, GON4L,
ATP6V1B2, CCDC93, SLC38A2, ARMCX6, SKIL, CDR2L, AHSA1, ITSN2, GARRE1, KHDRBS1, SMAD4, ZHX2, CNOT4, LCOR, RBM48, RABGAP1, GNA13, CLCN6, CLCF1, RHOQ, AFF4, AP1AR, IL1A, ZNF212, WDR19,
SLC39A14, SLC17A5, PDZD2, VPS37B, TBC1D15, BET1, CSNK2A2, PI4K2A, FOXO3, CEP112, LARP4, UFM1, ANKRD12, XIAP, TICAM1, RAB29, MAFF, ENTREP1, RABGGTB, TNFRSF11B, FOSL2, H2BC7, MKNK2, RAB8B, CLIP2,
ABHD5, EZH1, NUDT4, ZNF282, PDCD4, BAG3, CDC42, ZC3H7A, LHFPL2, CEBPB, DDI2, CDR2, CDKN1A, ABI1, ABTB2, RP5-1187M17.10, ZNF143, PIK3CA, ABCC5, GPR161, HSPD1, BACH1, NEU1, DHX34, TBC1D3P2,
N4BP2L1, TCEAL9, INSR, PHLDA1, STK10, KLHL24, DCUN1D2, GTF2H1, H2AC19, HIC2, PLEKHM1, H2BC12, RBM25, RP2, MRTFA, TP53BP2, SYNGR3, LAMTOR3, LOX, KLF12, CXCL2, MEGF9, BRF2, NRAS, H2AC6,
KDM2A, TMCC1, DNPEP, TRIB3, GGPS1, RABGEF1, BTN3A1, ZBTB43, CCNG2, HECA, RAB9A, H2BC5, NRG1, LDAF1, GNAI3, AKR1C3, IL15, PIAS4, GFPT1, CD55, MTPAP, DOK4, IQCB1, TRMO, CHAC1,
ATF3, MTUS1, MTHFD2, DNAJB14, SECISBP2L, GTPBP2, RIT1, PRRG4, ZEB2, HERPUD1, SIM2, MEF2A, GAREM1, ATF2, PMAIP1, HDAC5, ADCY7, HIPK3, STXBP3, F11R, GTF2B, TNFSF9
